Serotonin Syndrome
Rattus norvegicus, Rat Genome Database disease ontology annotations

An adverse drug interaction characterized by altered mental status, autonomic dysfunction, and neuromuscular abnormalities. It is most frequently caused by use of both serotonin reuptake inhibitors and monoamine oxidase inhibitors, leading to excess serotonin availability in the CNS at the serotonin 1A receptor.

Identifier: DOID:9002607
Synonyms: Serotonin Syndromes
Parent terms: is a syndrome; is a Drug-Related Side Effects and Adverse Reactions
Evidence codes: IEP expression pattern

Genes annotated directly (1):
- Cabp1 (calcium binding protein 1): IEP PMID:19224364
